Transcription factor: ZNF318 (zinc finger protein 318)
Species: Homo sapiens
Database: ChEA3 tissue library, liver
Content: genes co-expressed with the factor in samples of this tissue

Co-expressed genes (300):
SOS1 TUT4 ZKSCAN8 PRDM10 BTAF1 ZBTB40 TTC17 PRR14L GBF1 CDK13 NR2C2 MYSM1 BRPF3 OCRL XPO5 SETD5 PI4KA ATP2A2 ANKRD17 DDX42 AFDN PUM2 TMEM131 CCDC93 NFYA
ZMYM3 RALGAPB NCOA6 SEC31A NFRKB RP11-192M23.1 NKTR ZNF592 DPY19L3 SETD2 BCORL1 HOOK3 BRD2 STT3B UBE4A JADE3 SF3B1 WAC MSL1 NF1 TTC3 FOXJ3 COPA RANBP9 SPAG9
CREB3L2 ECPAS ZNF510 FNBP4 ZNF558 ZNF841 MED13 ARID1A LPP SIPA1L1 MRTFB AP3D1 SCAF8 ZNF189 ASXL1 XXBAC-B562F10.11 RCBTB1 GANAB ZFYVE26 TJAP1 LIG3 ATXN1L PAPOLA SCMH1 EP300
GOLGB1 ABCC10 VEGFA UBN2 PBX2 UNC13B C6orf89 CTPS2 DSP TEP1 ZNF445 PIKFYVE PIK3C2A HTT TSC1 DMXL1 TASOR2 LATS1 NAP1L4P1 SON CUL7 CUL9 MIER3 VPS13A KDM5C
UBR5 UBP1 SECISBP2L RBAK OR10G2 RPS6KA3 SMARCA1 ARFGEF2 ARHGAP35 CASC3 PRP4K AP1G1 SLC25A36 PHF8 PCYT1A VIRMA SNRPGP4 QSER1 TMEM63B BLTP1 MED23 AHCTF1 TRIP12 CALR MTOR
KDM3B FAM193A SLC1A3 IGF2R PRSS46P PTK2 ZNF621 TNPO2 SP3 CNOT1 CCNYL1 CILK1 HSP90B1 HNRNPUL2 ZBTB5 TBL1X OTX2 RCC2P6 MERTK SHROOM2 ZNF160 FOXP4 PLEKHA8 ZNF782 C5
ARFGEF1 SUCO MEGF8 MED13L NRDC CASK STRN ZNF217 AK4 RGPD6 PTAR1 SETX PLEKHH1 KDM5B ARHGAP5 FBXO11 USP34 COL4A5 ZSCAN29 KHNYN BCL9 MOV10 CNOT3 HEATR5B ZNF83
ILRUN RRBP1 MAGED1 PGF TJP1 PDS5A CEACAM19 RP13-15M17.1 HEATR6 SIN3A KDM6A PRRC1 ADD1 MAST2 ENTPD4 ATXN7L3 SCRT1 ZDHHC9 GPC3 SERTAD2 ERMP1 PDIA4 RFC1 KLB IGSF3
GTF2I TNKS2 COL4A6 PI4KAP2 FOXA1 MAP4K4 DDX17 NIPBL GJA1 HSPA5 SPG11 ACIN1 CANX TLK2 RNF111 DCAF5 MAN2A1 DOCK4 ARHGAP21 USP25 GSE1 MAGED4B CHD8 HDLBP PTPRM
AC078899.3 RBBP6 MBD1 GOLGA3 UBN1 TSPYL2 TNKS RERE OGA MLLT10 ZNF614 TCF20 HERC2 WDR11 UBXN7 ANKRD50 GGA3 KANSL1 HP1BP3 TCAF1 VN1R51P EMSY EBF4 TCF7L1 PAXIP1
FAM168B PGBD1 CLTC BAZ2A ZNF761 PDIA3 STK39 RABGAP1 CHD6 RGP1 TPR ZNF607 ACVR2B RAB3GAP1 SESTD1 FBXO38 ANAPC4 TAB3 RFX6 PUM1 HYOU1 ZRANB3 LAMA1 ALOX15B NSD1
ANKRD13A KIDINS220 RBM5 GXYLT1 ADAM17 COL27A1 SEL1L ZNF532 NCOA2 TXLNG PLXNA3 RP11-228M15.1 R3HDM1 NCBP3 TRRAP PPP4R3A HS6ST2 GOLGA4 KDM4C ZNF391 FRS2 KIF1B SYNJ1 SREBF2 SYNGAP1
